Phenotype: chemical compound accumulation: increased (nitric oxide)
Species: Saccharomyces cerevisiae S288C
Database: Saccharomyces Genome Database phenotype annotations
Parent terms: is a chemical compound accumulation: increased

Genes whose perturbation gives this phenotype (3):
- COX5B (cytochrome c oxidase subunit Vb): null, classical genetics PMID:18388202
- YHB1 (flavohemoglobin): null, classical genetics PMID:19695224
- YHC3 (amino acid transporter YHC3): null, classical genetics, cells treated with menadione (0.1mM), increased production of nitric oxide after treatment of cells with menadione PMID:17475770
